# PMC4731966-13195 2015 167 MOESM9 ESM.xlsx-GSE28146 Up-Unnamed 3

Organism: Homo sapiens
Source: Enrichr library Rummagene signatures
Set type: gene sets mined from supplementary tables of open-access papers
Resource: https://rummagene.com/

Labelled up (95):
- ACOX1 (acyl-CoA oxidase 1)
- ADAMTS17 (ADAM metallopeptidase with thrombospondin type 1 motif 17)
- ALPL (alkaline phosphatase, biomineralization associated)
- ANKRD23 (ankyrin repeat domain 23)
- APOE (apolipoprotein E)
- ARHGAP23 (Rho GTPase activating protein 23)
- ARTN (artemin)
- ASB10 (ankyrin repeat and SOCS box containing 10)
- ATN1 (atrophin 1)
- ATP1B4 (ATPase Na+/K+ transporting family member beta 4)
- B4GALNT4 (beta-1,4-N-acetyl-galactosaminyltransferase 4)
- BRSK2 (BR serine/threonine kinase 2)
- C1QB (complement C1q B chain)
- CACNG2 (calcium voltage-gated channel auxiliary subunit gamma 2)
- CDC42EP5 (CDC42 effector protein 5)
- CDH23 (cadherin related 23)
- CLCN4 (Cl-/H+ antiporter 4)
- CLDN19 (claudin 19)
- CLN6 (CLN6 transmembrane ER protein)
- COL9A1 (collagen type IX alpha 1 chain)
- CST6 (cystatin E/M)
- CTTN (cortactin)
- DLX4 (distal-less homeobox 4)
- DMKN (dermokine)
- EHMT2 (euchromatic histone lysine methyltransferase 2)
- ENO3 (enolase 3)
- EPS8L2 (EPS8 signaling adaptor L2)
- FBXL12 (F-box and leucine rich repeat protein 12)
- FCER1A (Fc epsilon receptor Ia)
- FGFRL1 (fibroblast growth factor receptor like 1)
- FZR1 (fizzy and cell division cycle 20 related 1)
- GALNT18 (polypeptide N-acetylgalactosaminyltransferase 18)
- GARIN4 (golgi associated RAB2 interactor family member 4)
- GPR161 (G protein-coupled receptor 161)
- GPR37L1 (G protein-coupled receptor 37 like 1)
- HAP1 (huntingtin associated protein 1)
- HDAC10 (histone deacetylase 10)
- HNF4A (hepatocyte nuclear factor 4 alpha)
- IGSF9 (immunoglobulin superfamily member 9)
- IKZF3 (IKAROS family zinc finger 3)
- IQCE (IQ motif containing E)
- ISG15 (ISG15 ubiquitin like modifier)
- JAM3 (junctional adhesion molecule 3)
- KCNE4 (potassium voltage-gated channel subfamily E regulatory subunit 4)
- KCNK6 (potassium two pore domain channel subfamily K member 6)
- LHX9 (LIM homeobox 9)
- LRP1 (LDL receptor related protein 1)
- LRRFIP1 (LRR binding FLII interacting protein 1)
- LTF (lactotransferrin)
- MAN1A2 (mannosidase alpha class 1A member 2)
- MAP4 (microtubule associated protein 4)
- MBD2 (methyl-CpG binding domain protein 2)
- MTAP (methylthioadenosine phosphorylase)
- MTMR1 (myotubularin related protein 1)
- MXD4 (MAX dimerization protein 4)
- MYO7B (myosin VIIB)
- NADK (NAD kinase)
- NID1 (nidogen 1)
- PADI4 (peptidyl arginine deiminase 4)
- PARD3B (par-3 family cell polarity regulator beta)
- PARVB (parvin beta)
- PARVG (parvin gamma)
- PCDH18 (protocadherin 18)
- PLEKHB1 (pleckstrin homology domain containing B1)
- PML (PML nuclear body scaffold)
- PRPF31 (pre-mRNA processing factor 31)
- PTPRCAP (protein tyrosine phosphatase receptor type C associated protein)
- RAPGEF3 (Rap guanine nucleotide exchange factor 3)
- RFC2 (replication factor C subunit 2)
- RGR (retinal G protein coupled receptor)
- RIN3 (Ras and Rab interactor 3)
- RPS2 (ribosomal protein S2)
- RPS6 (ribosomal protein S6)
- SCARF2 (scavenger receptor class F member 2)
- SDC3 (syndecan 3)
- SF3B4 (splicing factor 3b subunit 4)
- SIT1 (signaling threshold regulating transmembrane adaptor 1)
- SLCO2B1 (solute carrier organic anion transporter family member 2B1)
- SMOX (spermine oxidase)
- SP3 (Sp3 transcription factor)
- ST7L (suppression of tumorigenicity 7 like)
- SYN2 (synapsin II)
- TBX2 (T-box transcription factor 2)
- TFDP2 (transcription factor Dp-2)
- TGFB3 (transforming growth factor beta 3)
- TGM6 (transglutaminase 6)
- TMC7 (transmembrane channel like 7)
- TMEM131 (transmembrane protein 131)
- TTC27 (tetratricopeptide repeat domain 27)
- VIM (vimentin)
- VWA1 (von Willebrand factor A domain containing 1)
- WWTR1 (WW domain containing transcription regulator 1)
- XAB2 (XPA binding protein 2)
- ZC3H7B (zinc finger CCCH-type containing 7B)
- ZG16 (zymogen granule protein 16)

Study: PMC4731966, GSE28146
